Compounds and their targets, Probes & Drugs
Organism: Homo sapiens
Each line gives the genes, then the name.

GSK3B (covalent; biochemical pActivity 7.33) -> PD136217
GSK3B (covalent; biochemical pActivity 8.3) -> PD136215
GSK3B (degrader; cellular pActivity 7.69); GSK3A (degrader; cellular pActivity 7.55) -> PT-65
GSK3B (inhibitor; biochemical pActivity 6.06); GSK3A (inhibitor; biochemical pActivity 6.47); PIK3C3 (inhibitor) -> TPKI-85
GSK3B (inhibitor; biochemical pActivity 6.15; drug target) -> elraglusib
GSK3B (inhibitor; biochemical pActivity 6.19); GSK3A (inhibitor; biochemical pActivity 6.43) -> RO5198354-000
GSK3B (inhibitor; biochemical pActivity 6.19); GSK3A (inhibitor; biochemical pActivity 6.49); NEK2 (biochemical pActivity 6.34) -> SB-390769
GSK3B (inhibitor; biochemical pActivity 6.61) -> compound 5 [PMID: 19338355]
GSK3B (inhibitor; biochemical pActivity 6.72) -> compound 4g [PMID: 2680437]
GSK3B (inhibitor; biochemical pActivity 7.14) -> Gomisin N
GSK3B (inhibitor; biochemical pActivity 7.28) -> IM-12
GSK3B (inhibitor; biochemical pActivity 7.66) -> Indirubin-3'-monoxime
GSK3B (inhibitor; biochemical pActivity 8.96; cellular pActivity 7.76) -> GSK-3β inhibitor 2
GSK3B (inhibitor; biochemical pActivity 9.24); GSK3A (inhibitor; biochemical pActivity 9.19); CDK1 (biochemical pActivity 5.4) -> CHIR-98014
GSK3B (inhibitor; covalent) -> PD193118
GSK3B (inhibitor; covalent; biochemical pActivity 5.18); KCNH2 (cellular pActivity 4.43) -> GSK-3β inhibitor 3
GSP1 (biochemical pActivity 7.15); CNR1 (biochemical pActivity 7.15; cellular pActivity 7.15) -> PD092460
GSPT1 (biochemical pActivity 7.17); MDM2 (biochemical pActivity 7.17); CRBN (binding agent; biochemical pActivity 8.51; cellular pActivity 6.39) -> MG-277
GSPT1 (cellular pActivity 5.51) -> PD215590
GSPT1 (cellular pActivity 5.66); CRBN (cellular pActivity 5.66) -> PD215268
GSPT1 (cellular pActivity 6.35); CRBN (cellular pActivity 6.35) -> PD215589
GSPT1 (cellular pActivity 6.68); CRBN (cellular pActivity 6.68) -> PD215273
GSPT1 (cellular pActivity 6.75); CRBN (cellular pActivity 6.75) -> PD215271
GSPT1 (cellular pActivity 6.84) -> PD215588
GSPT1 (cellular pActivity 7.74); CRBN (cellular pActivity 7.75) -> PD215591
GSR (biochemical pActivity 4.23); GPRC6A (agonist) -> LYSINE
GSR (biochemical pActivity 4.7) -> PD188614
GSR (biochemical pActivity 4.76) -> PD188658
GSR (biochemical pActivity 5.57); GR (biochemical pActivity 5.44) -> PD005529
GSR (covalent); TPR (covalent) -> (Z)-Ajoene
GSR (covalent; biochemical pActivity 5.02); TPR (covalent; biochemical pActivity 5.4) -> PD134787
GSR (inhibitor) -> Nitrotyrosine
GSR (inhibitor) -> PD007974
GSR (inhibitor) -> PD008893
GSR (inhibitor) -> Glutathionylspermidine Disulfide
GSR (inhibitor; covalent) -> S-NITROSOGLUTATHIONE
GSR (inhibitor; covalent) -> ELMUSTINE
GSR (inhibitor; covalent) -> PD194893
GST2C (inhibitor; covalent) -> NBD-Cl
GSTA2 (biochemical pActivity 8.3); MDM2 (biochemical pActivity 8.3) -> PD086319
